PD218269
Homo sapiens, Probes & Drugs

Targets (4):
- CDC25A (cell division cycle 25A): biochemical pActivity 4.88
- CDC25B (cell division cycle 25B): biochemical pActivity 4.59
- CDC25C (cell division cycle 25C): biochemical pActivity 4.52
- DUSP3 (dual specificity phosphatase 3): biochemical pActivity 4.75
